# abnormal Deiters cell morphology

Organism: Mus musculus
Source: Mouse Genome Informatics, Mammalian Phenotype annotations of single-gene genotypes

any structural anomaly in the supporting cells of the spiral organ which are attached to the basement membrane and receive the hair cells between their free extremities

Genes whose perturbation gives this phenotype (6):
- Ednrb (endothelin receptor type B): Ednrb<s-l>/Ednrb<s-l> PMID:6049665
- Fgfr3 (fibroblast growth factor receptor 3): Fgfr3<tm1.1Aomw>/Fgfr3<tm1.1Aomw> PMID:18818193; Fgfr3<tm1.1Aomw>/Fgfr3<+> PMID:18818193; Fgfr3<tm1Llm>/Fgfr3<+> PMID:19073250
- Gas2 (growth arrest specific 2): Gas2<tm1a(EUCOMM)Hmgu>/Gas2<tm1a(EUCOMM)Hmgu> PMID:33964205
- Pou4f3 (POU domain, class 4, transcription factor 3): Pou4f3<tm1Xia>/Pou4f3<tm1Xia> PMID:9256502
- Psap (prosaposin): Psap<tm1Suz>/Psap<tm1Suz> PMID:17167097
- Tmc1 (transmembrane channel-like gene family 1): Tmc1<nice>/Tmc1<nice> PMID:22330676

Further genes annotated to more specific terms (5):
Nr2f1 Spry2 Kcnma1 Usp53 Ercc6

Identifier: MP:0004302
Synonyms: abnormal phalangeal cell morphology
Parent terms: is a abnormal organ of Corti supporting cell morphology
Child terms with annotated genes: absent Deiters cells (1); Deiters cell degeneration (4); increased Deiters cell number (3)
